Organism: Macaca mulatta
Source: Gene Ontology annotations
Aspect: molecular function
Evidence codes: IBA biological aspect of ancestor; IEA electronic annotation

Genes annotated directly (1):
- ALG6 (ALG6 alpha-1,3-glucosyltransferase): enables, IBA; IEA

GO term: dolichyl pyrophosphate Man9GlcNAc2 alpha-1,3-glucosyltransferase activity
Catalysis of the addition of the first glucose residue to the lipid-linked oligosaccharide precursor for N-linked glycosylation; the transfer of glucose from dolichyl phosphate glucose (Dol-P-Glc) on to the lipid-linked oligosaccharide Man(9)GlcNAc(2)-PP-Dol.
Identifier: GO:0042281
Synonyms: dolichyl-P-Glc:Man9GlcNAc2-PP-dolichyl glucosyltransferase activity
Parent terms: is a dolichyl-phosphate-glucose-glycolipid alpha-glucosyltransferase activity
